Phenotype: decreased length of allograft survival
Species: Mus musculus
Database: Mouse Genome Informatics, Mammalian Phenotype annotations of single-gene genotypes
Description: compared to controls, a reduced length of time that transplanted tissue, in which the donor and recipient are genetically similar (same species) but not genetically identical, retains function and/or remains alive
Identifier: MP:0004752
Synonyms: reduced length of allograft survival
Parent terms: is a abnormal response to transplant

Genes whose perturbation gives this phenotype (5):
- Ifng (interferon gamma): Ifng<tm1Ts>/Ifng<tm1Ts> PMID:9366559
- Il10 (interleukin 10): Il10<tm1Cgn>/Il10<tm1Cgn> PMID:9366559
- Map7 (microtubule-associated protein 7): Map7<mshi>/Map7<mshi> PMID:8875885
- Pirb (paired Ig-like receptor B): Pirb<em1Fgla>/Pirb<em1Fgla> PMID:32381589
- Tnfrsf14 (tumor necrosis factor receptor superfamily, member 14 (herpesvirus entry mediator)): Tnfrsf14<tm1Wwhk>/Tnfrsf14<tm1Wwhk> PMID:16237069
